# Dlx4 (distal-less homeobox 4)

Organism: Rattus norvegicus
Source: ChIP-Atlas target genes
Method: ChIP-seq peaks within 1 kb of the transcription start site, averaged over public experiments; at most 1,000 genes are listed

Genes ranked by mean peak score (999):
Eif3c, Txnip, Ier5, Mat2a, Hist1h2bq, Btg1, H4c14, Ppp1r10, Mrps18b, Azin1, Rsrp1, H2ax, Zbtb37, Tsc22d1, Eapp, Ubb, Rps27, Hist2h2aa3, Ttc39d, Srsf7, Pabpc1, Jund, Gadd45a, B2m, Dnaja1,
Ddx5, Cep95, Ptpn22, Bin3, H3f3b, Rplp1, Calr, Rcan1, Hexim1, Srsf3, Trpm7, Mknk2, H1f4, Rps12, Errfi1, Vta1, Pnrc2, Uspl1, Maf, Fos, Rdm1, C17h6orf62, H3c15, Cltc, Hspa5,
Gtf2b, Gadd45b, Amd1, Sde2, Proser1, Ddit4, Ints6, Arrdc3, Dusp6, Mcl1, Wsb1, Csrnp2, Slc7a6os, Prmt7, Rexo2, Eef1a1, Runx1, Calm2, Taf13, Rpl3, Tuba1c, Mafb, Snx5, Mgme1, Id4,
Tfrc, P4ha1, Calm1, Odc1, Rfx5, Rheb, Csnk1a1, Sf1, Ackr3, Rpl22l1, Mtf2, Ier3, Kbtbd7, Cdk11b, Npm1, Peli1, Lpar6, Klf6, Ndufa2, Ik, Itpr1, Dusp10, Cited2, Rhob, Ints13,
Fgfr1op2, Prdx1, Fus, Usp36, Polr1h, Zfp36l1, Uqcc4, Eef2, Rsrc2, Kntc1, Epha2, Gls, Rplp0, Actb, Pum3, Slc9a1, Srsf2, Mfsd11, Sertad1, Rps3, Slbp, Jun, Id2, Atf4, Ap3m1,
Adk, Slc25a30, Sox4, Slc25a3, Eif4a1, Tuba1b, Id1, Hspa8, Tubb4b, Stk25, Amz2, Sulf1, Id3, Hnrnpa1, Abi1, Skp1, Jpt1, Hsp90aa1, Nabp1, Rcn2, C1h9orf85, Abhd17b, Fem1c, Hmox1, Hspa2,
Lgr4, Nudt18, Ptma, Trmt13, Sass6, Fth1, Rpl23, Slc7a5, Gstm4, Ppp1r11, Marchf3, Rps20, Rab33b, Gtf2a1, Trib1, Spag9, Bkgd, Eif5, Rnd3, Hexim2, Arih1, Ube2s, Btg2, Rdh14, Tmem65,
Sqstm1, Pgam1, Brd2, Tubd1, Rps6kb1, Usp48, Smad6, Ing4, Rtn3, Rpl10, Mtmr4, Slc3a2, Sfpq, H4c1, Scp2, Rpl9, Lias, Snx18, Rab7a, Snrpg, Frg1, Ulk2, Raly, Oaz1, Nat10,
Srgap2, Ndufaf5, Esf1, Crem, Atf6, Mob4, Eif1, Ctnnd1, Arl4a, Phlda1, Rgs2, Cabyr, Ier5l, Baiap2, Ctrc, Ccng2, Tubb2a, Mzt2, Gpr155, Nfkbia, Tmsb4x, Tuba1a, Eprs1, Uhrf2, Rps29,
Vcp, Sptan1, Junb, Zfp142, Nfyb, Bcs1l, Vcl, Cox18, Wtap, Ppp4r3b, Ifrd1, Timp2, Hes1, Fam162a, Mix23, Tob2, Slc30a1, Pnrc1, N4bp2l2, Anp32e, Kif11, Isl1, Arl6ip1, Nedd9, Plpp3,
Tmem167b, Sub1, Gmfb, Ddit3, Kctd5, Inpp5k, Med6, Dusp1, Pxdc1, Prmt5, Gorasp2, Fra10ac1, Rpl15, Nkiras1, Tti2, Eif3j, Dhx8, Cycs, Hist1h2bg, Ext1, Epc1, Tnfaip1, Stk17b, Ift20, Gapdh,
Amotl2, Epha7, Dgat1, Plk2, Mylip, Gadd45g, Dnajc16, Atf7ip, Aktip, Ubac1, Snx14, Setd5, Tomm40, Mpc2, Hsp90ab1, Dcaf6, Adprh, Ubc, Arl5b, S100a4, Ube2n, Slc33a1, Prr5l, Ndel1, Ywhaz,
Stx18, Creb1, Polr3d, Frmd6, Znrf2, Tpt1, Sdc1, Gpi, Wnk1, Opa3, H2ac21, Mcu, Casp8ap2, Zfp397, Trim28, Rrm1, Prpf18, Ccdc107, Atp5f1b, Dpy19l4, Ddx41, Rpl18a, Rpl13a, Ccnc, Ahcyl1,
Csgalnact2, Coq10b, Arf4, Sf3b4, Cfap36, Cbx3, Syf2, Arg1, Ppp6r3, Iba57, Dnajb1, Ing3, Ranbp2, Ube2f, Stxbp3, Riok3, Slc7a11, Raf1, Pip4p1, Mark3, Camk2d, Uchl5, Ttc39b, Ro60, Atp1a1,
Akap10, Eid1, Pigy, Ndufs7, Golga1, Prkx, Unc50, Esyt2, Coa5, Cep120, Tpm1, Tmsb10, Stat3, Rps13, Cox7a2, Arl4d, Usp47, Srsf5, Prune1, Prpf38a, Ppia, Maml1, Spg11, Mterf1, Fubp1,
Dnajb9, Dnajb4, Txndc9, Rrm2b, Pgrmc1, C13h1orf74, Eif5b, Dcaf8, Myo1e, LOC257642, Tpk1, Rbm8a, Polg, Nasp, Gatad2a, Klhl11, Fitm2, Eif4a2, Derl1, Clk1, Zfp143, Orai2, Cdc42, Casc3, Smc3,
Pcna, Ddx56, Atg16l1, Zfp207, Wdfy1, Rpl17, Rptor, Pik3r3, Fzd1, Kmt2e, Irf1, Dusp3, Cdc14a, Ppp1r2, Plod2, Cfap20, Nptn, Clic4, Rnd1, Hif1a, Amn1, C16h19orf44, Calr3, Rabggtb, Nucleolin,
Lbh, Sod2, Dclk1, Atp6v0a1, As3mt, Tln1, Nme1, Mtmr10, Glul, Creb3, Cops7a, Acp2, Zfyve27, Topors, Fscn1, Arfgap2, Marcksl1, Ift57, Eif4g2, Abcb10, Zc3h11a, Use1, H2ac25, Hist1h2ah, H2bc27,
Foxq1, Diaph1, Banp, Txnl1, Pla2g6, Phb1, Eif3d, Dlx3, Traf7, Hnrnpm, Ddx42, Ccdc47, Anxa5, Rpl24, Rimoc1, Pum2, Cops2, Slc39a10, Prr13, Narf, Msmo1, Hmgb2, Tnrc18, Rab5b, Psap,
Mad2l1bp, Akirin2, Zfp292, Rps6, Ldha, Laptm4a, Cirbp, Mrpl1, Bloc1s6, Ppm1k, Dcp1a, Cdc42ep3, Utp3, Tspyl1, Tead1, Pcyt1a, Dlx1, Trmt10a, Ndufb2, Arl6ip5, Slc26a2, Secisbp2l, Rps7, Rps2, Hspa9,
Dars2, Cenpl, Dcaf17, Ppp1r15b, Gpcpd1, Ubxn10, Rnf19a, Pnpt1, Pla2g2c, Mkrn2, Lsm8, Larp1b, Kat7, Cdkn1b, Rpl34, Otud6b, Kdm4c, Dyrk1b, Ankrd40, Selenos, Krcc1, Cd81, Vamp1, Shoc2, H3c10,
Mfsd14a, Leng8, Hiat1-ps1, Slc25a4, Top1, Trdmt1, Naf1, Ibsp, Adipor1, Unc5b, Cdc50a, Gsto2, Btbd3, Zer1, Rsbn1, Rpl37, Mtmr14, Lmna, Tm9sf2, Slc38a2, Ptp4a1, Atosa, Cdh1, Slc35b4, Crot,
Mettl9, Hnrnpc, Ctdsp1, Sar1a, Cdc73, Tmem209, Ssmem1, Slc35a4, Rps3a, Nudt9, Myc, Caap1, Bambi, Atl3, Apbb3, Vim, Ube2q1, Rpl28, Adam17, Pip4p2, Klf9, Scfd1, Fmr1, Adprs, Rpl26,
Ptpn2, Ppp1cb, Med21, Usp18, C1h11orf98, Oxr1, Nap1l1, Hist1h4b, Ccnl2, Rpl41, Arc, Zc3h6, Ppp3cc, Mxd4, Ccdc90b, Tmtc3, Sesn3, Nup50, Isy1, Chordc1, Cep290, Hapstr1, Prpsap2, Dynll2, Ctsl,
Tyw2, Rps24, Rasl11b, Myo9b, Haus8, Clta, Tcta, Slx4ip, Pten, Mkks, Gtf3c6, Fdx2, Faf1, Dynll1, Tssc4, G6pc3, Ddx3x, Nfat5, Gja1, Dguok, Chchd5, Cdk17, Zfp637, Rpl31, Rbm34,
Npc1, Ddx39a, Crtc2, Cggbp1, Tmf1, Tmem41b, Higd1a, Ippk, Fam53a, Ddx17, Tra2a, Sf3a3, Rb1, Ppib, Itm2b, Fbxo4, Fam204a, Bsdc1, Dusp5, Usp53, Thap6, Rras2, C8h11orf71, Rchy1, Rbm7,
Lamp1, Cdkn2aip, Snapc3, Sidt2, Mtmr9, Klf2, Cdkn2b, Tamalin, Rps17, Rpl13, Nop56, Hist1h2bo, Fam43a, Rpsa, Gstp1, Dad1, Bdh2, Armc1, Ube2h, Tle4, Tinf2, Oaz2, Lrrc61, Fbxo38, Arf6,
Sf3b1, Rnpc3, Chtop, Chrac1, Ube2d3, Serp1, Sdcbp, Rnf7, Polr3e, Nfe2l2, Med4, Fam222a, Eif2a, Dstn, Anxa8, Xpr1, Uxt, Stat1, Hspa1l, Hspa1b, Crebl2, Ncbp3, Cks2, Cadm1, Aamdc,
Zmiz1, Ubn2, Spns1, Sowahc, Septin10, Sema3e, Azi2, Ugdh, Son, Pgm2l1, Pak2, Gart, Arl8b, Tle3, Sgms2, Rbm4b, Luc7l2, Lrrc58, Hsph1, Dcaf1, Trak2, Tprg1l, Stradb, Sct, Cnot1,
Cdhr5, Ccm2, Zfp438, Usp5, Sod1, Smad3, Septin7, Pnp, Napg, Flot1, Faf2, F11r, Dmtf1, C5h1orf159, Rad23a, Pigu, Nip7, Mindy3, Dcaf10, Cog8, Ankhd1, Nup153, Gpn3, Fxr2, Fasn,
Fam216a, Etf1, Tbc1d23, Scamp3, Pex3, Oat, Nsmce1, Adat2, Actr3, Yeats4, Psmb2, Anapc10, Abce1, Zfat, Stard13, Megf9, Sbds, Ranbp6, Hsdl2, Hint2, Pcbp2, Hspa4, Herc4, Acbd6, Tsc22d2,
Tmem39b, Prpf4b, Notch2, Fam13a, Ssr3, Pde8a, Mrps16, Ipo7, Gale, Sepsecs, Trim59, Ptges3, Ep400, Tiparp, Tgfbr3, Taco1, Puf60, Ccnt1, Vps18, Thap4, Suco, Rnf14, Rbm6, Ppp4r3a, Nup107,
Nras, Fat1, Ddhd2, Alkbh5, Usp30, Pygo2, Pnn, Ogfod1, Nudt21, Zfp868, Zfp706, Wwtr1, Rpl27, Rmdn1, Haus3, Dnajc11, Dear, Rps11, Kifap3, Farp2, Eif4e, Bag3, Tgfbrap1, Setd2, Rpl30,
Tslig2, Hspa14, Fancc, Cdnf, Nudcd1, Nedd8, Lrrc28, Klhl9, Kctd11, Herpud2, Qtman, Gmpr2, Eny2, Zscan21, Slc49a3, Sgk1, Sfr1, Otud7b, M6pr, Ireb2, Ykt6, Thoc1, Runx2, Rgcc, Nsfl1c,
Mt2, Jup, Hsp90b1, Asf1a, Anapc11, Alyref, Nol10, Impdh2, Eef1akmt2, Dse, Zfpl1, Ttc9c, Sppl2a, Prorp, Ppp2r3c, Nsun6, Hnrnpul2, Cdk19, Cdca5, Vps4b, Spata1, C5h1orf174, Nrbp1, Kmt5b, Hsd17b12,
Gng5, Cnnm2, Zng1a, Ywhae, Ubn1, Smad1, Serinc1, Mrpl15, Mmaa, Glyr1, Rpl23a, Nqo1, Mtres1, Fam227b, Ehd4, Csrp2, Cox7c, Arl14ep, Myo10, Golph3, Efnb2, Dhx33, Ddb2, Bcl6, Txnrd1,
Sacm1l, Ebag9, Vmp1, Ptrh2, Polg2, Lekr1, Kif5b, Golgb1, Golga7, Fech, Chmp7, Ccdc91, Rps4x, Rbm39, Rbks, Pitx2, Nampt, Ints7, Gemin6, Foxj3, Ddx24, Cstf2t, Cfl2, Babam2, Spindoc,
Sdhc, Rpia, Rock2, Opa1, Dnajc3, Dlat, Atg5, Tmem222, Them4, Rpl21, Spopfm2l2, Ints4, Fosl2, Cct6a, Tatdn2, Taf1a, Phlda3, Pafah1b1, Gnl3, Cpox, Coil, Acly, Rab1a, Polr2d, Pdlim5,
Cdk5rap2, Adnp, Vcpip1, Tcf12, Sat1, Rab11fip1, Polk, Nrf1, Ctdp1, Cert1, Cacybp, Sh3rf2, Rnf34, Rfx3, Matr3, Hnrnpa3, Ensa, Akap13, Zfp638, Tomm40l, Strn, Specc1l, Mtpn, Irf2bpl, Gosr1,
Cnot10, Capn7, Bhlhe40, Zfp865, Ywhaq, Pspc1, Ikzf5, Acadsb, Tigd2, Stt3b, Ptbp3, Prelid3a, Prcc, Ppp1r15a, Nolc1, Mrpl24, Man1b1, Echdc3, Zdhhc1, Rtn4, Rbm25, Nek4, Mdm2, Lysmd3
